# corticotropin-releasing hormone receptor 1 binding

Organism: Canis lupus familiaris
Source: Gene Ontology annotations
Aspect: molecular function
Evidence codes: IBA biological aspect of ancestor; IEA electronic annotation

Binding to a corticotropin-releasing hormone receptor 1 (CRHR1). CRHR1 is the major subtype in the pituitary corticotroph, and mediates the stimulatory actions of corticotropin-releasing hormone on corticotropin hormone secretion. CRHR1 are also located in cortical areas of the brain, cerebellum and limbic system.

Genes annotated directly (4):
- CRH (corticotropin releasing hormone): enables, IBA
- GNAS (GNAS complex locus): enables, IEA
- UCN (urocortin): enables, IBA
- GNAO1 (G protein subunit alpha o1): enables, IEA

Identifier: GO:0051430
Synonyms: CRHR1 binding; type 1 corticotropin releasing factor receptor binding; type 1 corticotropin-releasing factor receptor binding
Parent terms: is a corticotropin-releasing hormone receptor binding
